# regulation of vascular endothelial growth factor receptor signaling pathway (GO:0030947)

Organism: Danio rerio
Source: FishEnrichr library GO Biological Process GeneRIF Predicted zscore
Set type: genes predicted for the term from their co-expression with genes already linked to it

Genes (90):
piezo1, gata6, serpine1, sox7, notch1b, fosl2, rap1b, ltbp3, cav1, hmox1a, epas1b, fermt2, tnfrsf1a, tie1, gata5, kdrl, sox18, myo1cb, klf6a, aqp1a.1, tgfb3, spry4, frem1b, bmp10, cldn5a,
socs3a, ahr2, ackr3b, esr2a, klf2b, hspg2, amotl2a, esama, fhl1b, jdp2b, wnt4, hes1, plod1a, dysf, gna12a, dll4, kank3, ednraa, dpt, egfl7, il6st, gadd45ab, ddit3, adgra2, flt4,
prdm5, f10, flt1, kdm6ba, ehd1b, hey2, mcamb, creb3l2, igf2b, eng, rock2a, rhoua, kdr, foxc1a, pard6gb, itga5, gas6, cdh5, crip2, fn1b, il4r.1, tpm4a, aqp8a.1, trpv4, myo1ea,
erg, msna, ephb4b, ccdc80, dusp6, igfbp6b, acvrl1, krt8, tspan36, vclb, tmem88a, yap1, stab2, heg1, cisha
